Organism: Gallus gallus
Source: miRDB v6.0
Method: targets predicted by MirTarget, scored from 50 to 100; a score above 80 is most likely real

Predicted targets, score 80 to 90 (98):
- ERAP1 (endoplasmic reticulum aminopeptidase 1)
- CAMSAP2 (calmodulin regulated spectrin associated protein family member 2)
- DNAJC6 (DnaJ heat shock protein family (Hsp40) member C6)
- PANK3 (pantothenate kinase 3)
- PDE4D (phosphodiesterase 4D)
- PANX1 (pannexin 1)
- STEAP2 (STEAP2 metalloreductase)
- UBE2E1 (ubiquitin conjugating enzyme E2 E1)
- RPUSD4 (RNA pseudouridylate synthase domain containing 4)
- RANBP1 (RAN binding protein 1)
- WDR47 (WD repeat domain 47)
- MAP4K3 (mitogen-activated protein kinase kinase kinase kinase 3)
- HELZ2 (helicase with zinc finger 2)
- DPP4 (dipeptidyl peptidase 4)
- FAM171A1 (family with sequence similarity 171, member A1)
- DESI2 (desumoylating isopeptidase 2)
- GPAM (glycerol-3-phosphate acyltransferase, mitochondrial)
- SERINC3 (serine incorporator 3)
- PTGFRN (prostaglandin F2 receptor inhibitor)
- TRMT13 (tRNA methyltransferase 13 homolog)
- GOLGA4 (golgin A4)
- GLUL (glutamate-ammonia ligase)
- DPM1 (dolichyl-phosphate mannosyltransferase subunit 1, catalytic)
- URM1 (ubiquitin related modifier 1)
- TRMT61A (tRNA methyltransferase 61A)
- SNX30 (sorting nexin family member 30)
- USP20 (ubiquitin specific peptidase 20)
- PTH (parathyroid hormone)
- PGPEP1 (pyroglutamyl-peptidase I)
- PLEKHD1 (pleckstrin homology and coiled-coil domain containing D1)
- ACSL3 (acyl-CoA synthetase long chain family member 3)
- FER1L6 (fer-1 like family member 6)
- JAKMIP2 (janus kinase and microtubule interacting protein 2)
- PRPF6 (pre-mRNA processing factor 6)
- USP12 (ubiquitin specific peptidase 12)
- HOOK3 (hook microtubule tethering protein 3)
- FAM78A (family with sequence similarity 78 member A)
- SMARCA5 (SWI/SNF related, matrix associated, actin dependent regulator of chromatin, subfamily a, member 5)
- ADAM12 (ADAM metallopeptidase domain 12)
- HTRA1 (HtrA serine peptidase 1)
- GRIN2A (glutamate ionotropic receptor NMDA type subunit 2A)
- CHM (CHM, Rab escort protein 1)
- RFX8 (RFX family member 8, lacking RFX DNA binding domain)
- GAN (gigaxonin)
- ENTPD3 (ectonucleoside triphosphate diphosphohydrolase 3)
- SRP19 (signal recognition particle 19)
- TMEM131 (transmembrane protein 131)
- SUSD5 (sushi domain containing 5)
- OCRL (OCRL, inositol polyphosphate-5-phosphatase)
- BICD1 (BICD cargo adaptor 1)
- OTX2 (orthodenticle homeobox 2)
- ZC3H12C (zinc finger CCCH-type containing 12C)
- RIC1 (RIC1 homolog, RAB6A GEF complex partner 1)
- POMP (proteasome maturation protein)
- SAMHD1 (SAM and HD domain containing deoxynucleoside triphosphate triphosphohydrolase 1)
- INVS (inversin)
- SLC39A6 (solute carrier family 39 member 6)
- ST8SIA5 (ST8 alpha-N-acetyl-neuraminide alpha-2,8-sialyltransferase 5)
- CYB5A (cytochrome b5 type A)
- ARHGAP6 (Rho GTPase activating protein 6)
- NFATC3 (nuclear factor of activated T-cells 3)
- AFF3 (AF4/FMR2 family member 3)
- TNFAIP8 (TNF alpha induced protein 8)
- RAP1B (RAP1B, member of RAS oncogene family)
- PCMTD2 (protein-L-isoaspartate (D-aspartate) O-methyltransferase domain containing 2)
- UBE2O (ubiquitin conjugating enzyme E2 O)
- PHF13 (PHD finger protein 13)
- KCNH5 (potassium voltage-gated channel subfamily H member 5)
- KIAA1958 (KIAA1958)
- ULK1 (unc-51 like autophagy activating kinase 1)
- PDE10A (phosphodiesterase 10A)
- BRWD3 (bromodomain and WD repeat domain containing 3)
- FEM1C (fem-1 homolog C)
- PUS1 (pseudouridylate synthase 1)
- SGCD (sarcoglycan delta)
- PIP4K2B (phosphatidylinositol-5-phosphate 4-kinase type 2 beta)
- SMG5 (SMG5, nonsense mediated mRNA decay factor)
- TARP (TCR gamma alternate reading frame protein)
- STOX2 (storkhead box 2)
- GLP2R (glucagon-like peptide 2 receptor)
- SH3BGRL (SH3 domain binding glutamate rich protein like)
- AUH (AU RNA binding methylglutaconyl-CoA hydratase)
- MEF2A (myocyte enhancer factor 2A)
- OSGIN2 (oxidative stress induced growth inhibitor family member 2)
- BROX (BRO1 domain and CAAX motif containing)
- SMYD3 (SET and MYND domain containing 3)
- APPL2 (adaptor protein, phosphotyrosine interacting with PH domain and leucine zipper 2)
- DNAJC7 (DnaJ heat shock protein family (Hsp40) member C7)
- TFCP2L1 (transcription factor CP2 like 1)
- SMCR8 (Smith-Magenis syndrome chromosome region, candidate 8)
- TCEANC2 (transcription elongation factor A N-terminal and central domain containing 2)
- SNAP47 (synaptosomal associated protein 47)
- GOSR1 (golgi SNAP receptor complex member 1)
- FRK (fyn related Src family tyrosine kinase)
- NALCN (sodium leak channel, non-selective)
- ENC1 (ectodermal-neural cortex 1)
- ANAPC10 (anaphase promoting complex subunit 10)
- SULF2 (sulfatase 2)

Predicted targets, score 90 to 100 (37):
ARHGAP25, ATP6V1G1, ATP8A2, AUTS2, BST1, CALCOCO2, DKK3, EBAG9, ENDOG, G3BP1, GABRA4, GAREM1, GAS7, GLRB, GPR26, HDAC11, HIF1AN, HIVEP2, KDM1B, KLHL15, LOC423752, MAP1B, MAPK14, MBLAC2, NRIP2,
PRKAB1, PRKAR1A, RRAGC, SEC24A, SEPTIN2L, SLC35F1, SULT4A1, TMEM33, TNPO1, UBE2H, ZFYVE1, ZNF236

Transcript models since retired from RefSeq, score 80 or more (66):
- XM_001234814
- XM_004935191
- XM_004935194
- XM_004937253
- XM_004939408
- XM_004939409
- XM_004940029
- XM_004941065
- XM_004941383
- XM_004947050
- XM_004949031
- XM_015275671
- XM_015276553
- XM_015276555
- XM_015276556
- XM_015276873
- XM_015277567
- XM_015277592
- XM_015277714
- XM_015278478
- XM_015278480
- XM_015278482
- XM_015279477
- XM_015279485
- XM_015280140
- XM_015280698
- XM_015281658
- XM_015281793
- XM_015281968
- XM_015282415
- XM_015282608
- XM_015282841
- XM_015282842
- XM_015283741
- XM_015283742
- XM_015284199
- XM_015284200
- XM_015284946
- XM_015285391
- XM_015285681
- XM_015286220
- XM_015286577
- XM_015287588
- XM_015287902
- XM_015288288
- XM_015288966
- XM_015290526
- XM_015293331
- XM_015293903
- XM_015293904
- XM_015293906
- XM_015294096
- XM_015295215
- XM_015295220
- XM_015296716
- XM_015297810
- XM_015297811
- XM_015298319
- XM_015298896
- XM_015299519
- XM_015302242
- XM_415450
- XM_415619
- XM_418162
- XM_420237
- XM_421181

microRNA: gga-miR-1695
